GO term: oxoglutarate dehydrogenase (succinyl-transferring) activity
Species: Macaca mulatta
Database: Gene Ontology annotations
Description: Catalysis of the reaction: N(6)-[(R)-lipoyl]-L-lysyl-[dihydrolipoyllysine-residue succinyltransferase] + 2-oxoglutarate + H+ = N(6)-[(R)-S(8)-succinyldihydrolipoyl]-L-lysyl-[dihydrolipoyllysine-residue succinyltransferase] + CO2.
Identifier: GO:0004591
Synonyms: oxoglutarate dehydrogenase (lipoamide) activity
Parent terms: is a oxidoreductase activity, acting on the aldehyde or oxo group of donors, disulfide as acceptor
Aspect: molecular function
Evidence codes: IBA biological aspect of ancestor; IEA electronic annotation

Genes annotated directly (2):
- OGDH (oxoglutarate dehydrogenase): enables, IEA
- OGDHL (oxoglutarate dehydrogenase L): enables, IEA; IBA
